SPEN (Homo sapiens): relations recorded in MSigDB transcription factor motif sets

SPEN has its expression controlled by AHR; FOXF2; HSF1; PAX4; ZBTB14.